HP_INCREASED_MITOCHONDRIAL_NUMBER
Homo sapiens, MSigDB 2026.2.Hs, Human Phenotype Ontology

Increased mitochondrial number

Exact source: HP:0040014

Members (5):
CHCHD10, FDXR, GYG1, PET117, SFXN4
